Organism: Mus musculus
Source: miEAA, GO Annotations indirect mature

microRNAs (2):
- mmu-miR-129-5p
- mmu-miR-541-5p

microRNA set: saliva secretion (GO:0046541)
